Organism: Caenorhabditis elegans
Source: Alliance of Genome Resources curated wild-type expression

Genes expressed here (7):
- rpl-5 (Large ribosomal subunit protein uL18): (Nematoda Life Stage, in situ reporter) PMID:11997343
- cpr-1 (Gut-specific cysteine proteinase): (Nematoda Life Stage, in situ reporter) PMID:9761670
- nhr-79 (Nuclear hormone receptor family member nhr-79;Nuclear receptor domain-containing protein): (Nematoda Life Stage, in situ reporter) PMID:11997343
- cln-3.1 (Battenin): (Nematoda Life Stage, in situ reporter) PMID:16435200
- F53H8.3 (Major facilitator superfamily (MFS) profile domain-containing protein): (Nematoda Life Stage, in situ reporter) PMID:11997343
- srh-2 (G protein-coupled receptor;Serpentine Receptor, class H): (Nematoda Life Stage, immunohistochemistry) PMID:7781887
- elt-2 (Transcription factor elt-2): (Nematoda Life Stage, immunohistochemistry) PMID:9659934; (Nematoda Life Stage, in situ reporter) PMID:9659934

Structure: int4V embryonic
Intestinal cell of the fouthth intestinal ring, ventral side.
Identifier: WBbt:0004351
Parent terms: is a intestinal cell
